Organism: Danio rerio
Source: FishEnrichr library KEGG 2019
Set type: genes taking part in a curated pathway

Genes (203):
akt1, akt2, akt2l, akt3a, akt3b, angpt2a, araf, arrb2a, arrb2b, atf2, atf4a, atf4b, braf, cacna1ab, cacna1c, cacna1e, cacna1g, cacna1ia, cacna2d1a, cacna2d2b, cacna2d3, cacna2d3a, cacna2d4a, cacnb2a, cacnb3a,
cacnb4a, cacnb4b, cacng1a, cacng1b, cacng8b, cdc42l, cdc42l2, crkl, daxx, dusp1, dusp10, dusp16, dusp2, dusp3a, dusp4, dusp5, dusp6, dusp7, ecsit, efna4, efna5b, egf, egfra, elk1, elk4,
epha2a, epha2b, fgf16, fgf17, fgf18a, fgf19, fgf2, fgf22, fgf23, fgf3, fgf4, fgf5, fgf6a, fgf6b, fgf7, fgf8a, flna, flnbb, gadd45ga, gna12a, gng12a, gng12b, grb2a, grb2b, hgfa,
hrasa, hrasb, hsc70, hsp70.1, hsp70.3, hspa8, hspb1, igf1, igf2a, igf2b, ikbkb, ikbkg, il1b, il1rap, ins, insb, irak1, irak4, jun, jund, kdr, kita, kitb, map3k1, map3k13,
map3k2, map3k20a, map3k3, map3k4, map3k5, map3k7, map3k8, map4k2, map4k3a, map4k3b, mapk10, mapk11, mapk12a, mapk12b, mapk13, mapk14a, mapk14b, mapk8ip1a, mapk8ip1b, mapk8ip2, mapk8ip3, mapkapk2a, mapta, maptb, mecom,
mef2ca, mef2cb, mrasa, mrasb, mycb, nf1a, nf1b, nfatc1, nfatc3a, nfatc3b, nfkb1, nfkb2, ngfb, ngfra, ngfrb, nr4a1, nradd, nras, ntf3, ntrk2a, ntrk2b, pak1, pak2a, pak2b, pgfb,
pla2g4aa, pla2g4ab, ppp3ca, ppp3cb, ppp5c, prkcaa, prkcbb, prkcg, ptprr, rac2, raf1a, raf1b, rap1aa, rap1ab, rap1b, rasgrf1, rasgrf2a, rasgrf2b, rasgrp2, rasgrp3, rasgrp4, rps6ka1, rps6ka2, rps6ka3a, rps6ka3b,
rras, rras2, si:ch211-153j24.3, si:ch211-1i11.3, si:ch73-383l1.1, taok1a, taok2a, taok2b, taok3a, taok3b, tek, tgfa, tgfb1a, tgfb1b, tgfbr1a, tgfbr1b, tgfbr2b, tnfa, tnfrsf1a, tp53, tradd, traf2a, traf2b, traf6, vegfc,
vegfd, zgc:171775, zgc:55558

Gene list: MAPK signaling pathway
